Organism: Mus musculus
Source: Alliance of Genome Resources curated wild-type expression
Aspect: anatomical structure

Genes expressed here (187):
- Tes: (TS22, RNA in situ) PMID:23996638
- Gata3un: (TS27, RNA in situ) PMID:28819115
- Mir429: (TS27, RNA in situ) PMID:28941704; (TS27, RT-PCR) PMID:28941704
- Lmo4: (TS22, RNA in situ) PMID:10512198; (TS23, RNA in situ) PMID:16597514
- Prkcd: (TS23, RNA in situ) PMID:21267068
- Sox10: (TS27, immunohistochemistry) PMID:29706463; (TS27, knock-in reporter) PMID:23684581; 1 more
- Faah (fatty acid amide hydrolase): (TS23, RNA in situ) PMID:21267068
- Gsk3b: (TS22, immunohistochemistry) PMID:34547456
- Plagl1: (TS26, RNA in situ) PMID:11578877
- Prr15: (TS21, RNA in situ) PMID:12768423; (TS25, RNA in situ) PMID:12768423
- Rara: (TS26, RNA in situ) PMID:12464434; (TS28, RNA in situ) PMID:12464434
- Fdft1: (TS23, RNA in situ) PMID:21267068
- Six1: (TS23, knock-in reporter) PMID:22513373
- Pcp4: (TS25, RNA in situ) PMID:12609609
- Trpc3: (TS26, immunohistochemistry) PMID:20229053; (TS28, immunohistochemistry) PMID:20229053; 2 more
- Ap3m2: (TS23, RNA in situ) PMID:21267068
- Shroom2 (shroom family member 2): (TS28, immunohistochemistry) PMID:17666436
- Minar2: (TS27, knock-in reporter) PMID:35727972
- Nr3c1 (nuclear receptor subfamily 3, group C, member 1): (TS28, immunohistochemistry) PMID:8908249; (TS27, immunohistochemistry) PMID:8908249
- Ca14: (TS28, RNA in situ) PMID:23233153
- Rxrg: (TS23, RNA in situ) PMID:8199055
- Shh: (TS23, RNA in situ) PMID:29139542
- Mir376a: (TS27, RNA in situ) PMID:23136997
- Clrn1: (TS24, RNA in situ) PMID:12080385
- Rfx5: (TS23, RNA in situ) PMID:21267068
- Gjb1: (TS20, RNA in situ) PMID:14516671; (TS27, RNA in situ) PMID:14516671; 1 more
- Arl5a: (TS23, RNA in situ) PMID:21267068
- Pxn (paxillin): (TS28, immunohistochemistry) PMID:22446089
- Cwc27: (TS21, RNA in situ) PMID:40774603; (TS24, RNA in situ) PMID:40774603; 4 more
- Smarca4: (TS22, RNA in situ) PMID:22513373
- Cpd: (TS28, immunohistochemistry) PMID:41026541; (TS27, immunohistochemistry) PMID:41026541
- Bcl2 (B cell leukemia/lymphoma 2): (TS28, RNA in situ) PMID:8836552; (TS26, immunohistochemistry) PMID:8030757; 1 more
- Mir194-2: (TS24, RNA in situ) PMID:20467336; (TS23, RNA in situ) PMID:28941704; 4 more
- Gria3: (TS20, immunohistochemistry) PMID:12414093
- Mycn: (TS26, RNA in situ) PMID:8150745; (TS23, RNA in situ) PMID:8150745; 1 more
- Gap43: (TS24, RNA in situ) PMID:12821646; (TS21, RNA in situ) PMID:12106019; 5 more
- Calb2: (TS22, immunohistochemistry) PMID:34124068
- Sox9: (TS24, immunohistochemistry) PMID:19427409; (TS26, immunohistochemistry) PMID:19427409
- Igf1r: (TS24, RNA in situ) PMID:22159122; (TS21, RNA in situ) PMID:22159122
- Larp1 (La ribonucleoprotein 1, translational regulator): (TS22, RNA in situ) PMID:10878606
- Ca11: (TS28, RNA in situ) PMID:23233153
- Lmtk3: (TS23, RNA in situ) PMID:21267068
- Nrcam: (TS25, RNA in situ) PMID:29536590; (TS22, immunohistochemistry) PMID:29536590; 2 more
- Fzd3: (TS27, RNA in situ) PMID:31311957; (TS21, RNA in situ) PMID:31311957
- Gas1: (TS23, RNA in situ) PMID:29139542
- Mir6715: (TS27, RNA in situ) PMID:24942165
- Plxna3: (TS24, RNA in situ) PMID:11241833
- Bmpr1b: (TS20, RNA in situ) PMID:7750489
- Calb1: (TS28, immunohistochemistry) PMID:35975307; (TS27, immunohistochemistry) PMID:35975307
- Sulf1: (TS25, RNA in situ) PMID:25370455; (TS22, RNA in situ) PMID:25370455; 1 more
- Igdcc3: (TS28, knock-in reporter) PMID:11486040
- Tub: (TS23, RNA in situ) PMID:9700199; (TS21, RNA in situ) PMID:9700199
- Gtf2ird1: (TS28, knock-in reporter) PMID:17239664
- Srrm4: (TS28, RNA in situ) PMID:23055939
- Blk: (TS26, immunohistochemistry)
- Casz1: (TS28, knock-in reporter) PMID:35320729; (TS27, knock-in reporter) PMID:35320729; 1 more
- Gfi1: (TS26, RNA in situ) PMID:12441305
- Rgmb: (TS22, RNA in situ) PMID:15053976
- Rbck1: (TS22, RNA in situ) PMID:20956555
- Rbfox3 (RNA binding protein, fox-1 homolog (C. elegans) 3): (TS27, immunohistochemistry) PMID:24709358; (TS23, immunohistochemistry) PMID:24709358; 1 more
- Neurog1 (neurogenin 1): (TS28, RT-PCR) PMID:32246510; (TS22, RT-PCR) PMID:32246510; 1 more
- Fjx1: (TS22, RNA in situ) PMID:16145673; (TS22, RNA in situ) PMID:16059920
- Mir376b: (TS25, RNA in situ) PMID:23136997; (TS28, RNA in situ) PMID:23136997; 1 more
- Ezh2: (TS27, immunohistochemistry) PMID:27465826
- Slc17a5: (TS25, immunohistochemistry) PMID:16023578
- Tubb6: (TS23, RNA in situ) PMID:21267068
- Stmn3: (TS23, RNA in situ) PMID:21267068
- Aqp2 (aquaporin 2): (TS23, immunohistochemistry) PMID:11081612
- Ca12: (TS27, RNA in situ) PMID:23233153
- Pou4f2 (POU domain, class 4, transcription factor 2): (TS20, immunohistochemistry) PMID:24709358; (TS25, immunohistochemistry) PMID:24709358; 2 more
- Meg3: (TS28, RNA in situ) PMID:16342203; (TS22, RNA in situ) PMID:16342203; 1 more
- Sfrp1: (TS23, RNA in situ) PMID:9739103
- Ptch1: (TS23, RNA in situ) PMID:29139542
- Slc7a5 (solute carrier family 7 (cationic amino acid transporter, y+ system), member 5): (TS27, immunohistochemistry) PMID:21878515; (TS26, RNA in situ) PMID:21878515; 2 more
- Fgf5: (TS21, RNA in situ) PMID:1794310; (TS20, RNA in situ) PMID:1794310; 1 more
- Sstr1: (TS22, immunohistochemistry) PMID:22986312; (TS25, immunohistochemistry) PMID:22986312
- Tubb3 (tubulin, beta 3 class III): (TS21, immunohistochemistry) PMID:31918020; (TS23, immunohistochemistry) PMID:16597514; 14 more
- Slc17a8: (TS27, RNA in situ) PMID:29706463; (TS27, immunohistochemistry) PMID:29706463
- Dner: (TS22, immunohistochemistry) PMID:29207144; (TS26, immunohistochemistry) PMID:29207144; 4 more
- Zc2hc1a: (TS23, RNA in situ) PMID:21267068
- Kirrel1 (kirre like nephrin family adhesion molecule 1): (TS27, immunohistochemistry) PMID:18022324
- Grin1: (TS28, immunohistochemistry) PMID:12414093; (TS21, immunohistochemistry) PMID:12414093; 1 more
- Sox2: (TS26, RT-PCR) PMID:32246510; (TS23, immunohistochemistry) PMID:35320729; 10 more
- Isl1: (TS23, immunohistochemistry) PMID:24709358; (TS21, immunohistochemistry) PMID:24709358; 1 more
- Casp3: (TS28, immunohistochemistry) PMID:12441305; (TS22, immunohistochemistry) PMID:11374883
- Skor1: (TS23, RNA in situ) PMID:21267068
- Tmeff2: (TS23, RNA in situ) PMID:21267068
- Zeb2: (TS22, RNA in situ) PMID:16957952
- Lrig2: (TS28, knock-in reporter) PMID:24086156; (TS24, knock-in reporter) PMID:24086156; 1 more
- Map1lc3b: (TS28, immunohistochemistry) PMID:26235979; (TS26, immunohistochemistry) PMID:26235979
- Mir182: (TS22, RNA in situ) PMID:21360794; (TS22, RNA in situ) PMID:20467336; 8 more
- Lrrn3: (TS23, RNA in situ) PMID:14643680
- Ror1: (TS22, immunohistochemistry) PMID:27162350; (TS27, immunohistochemistry) PMID:27162350; 1 more
- Gata3: (TS21, immunohistochemistry) PMID:15003631; (TS21, immunohistochemistry) PMID:11793341; 3 more
- Akr1b8: (TS23, RNA in situ) PMID:21267068
- Slc7a14 (solute carrier family 7 (cationic amino acid transporter, y+ system), member 14): (TS27, RNA in situ) PMID:35394837
- Mirc35hg: (TS27, RNA in situ) PMID:28819115
- Gria2: (TS20, immunohistochemistry) PMID:12414093; (TS25, immunohistochemistry) PMID:12414093; 1 more
- Ephb2: (TS22, knock-in reporter) PMID:10839360
- Nefm: (TS23, immunohistochemistry) PMID:17823936; (TS21, immunohistochemistry) PMID:11793341; 3 more
- Plxna1: (TS24, immunohistochemistry) PMID:11241833; (TS24, RNA in situ) PMID:11241833
- Prps1: (TS28, RNA in situ) PMID:20021999
- Sts: (TS24, RNA in situ) PMID:9348204
- Arhgap12: (TS27, immunohistochemistry) PMID:24942165
- Sstr2: (TS25, immunohistochemistry) PMID:22986312; (TS22, immunohistochemistry) PMID:22986312
- Panx1: (TS28, immunohistochemistry) PMID:18695503
- Sobp: (TS23, RNA in situ) PMID:18579736; (TS27, RNA in situ) PMID:18579736; 1 more
- Rarg: (TS28, RNA in situ) PMID:12464434
- Mir194-1: (TS27, RNA in situ) PMID:28941704; (TS26, RNA in situ) PMID:28941704; 4 more
- Hes5: (TS22, RNA in situ) PMID:19373512
- Kcnq4: (TS28, immunohistochemistry) PMID:16207888; (TS28, RT-PCR) PMID:16207888
- Tff3 (trefoil factor 3, intestinal): (TS25, immunohistochemistry) PMID:28485250
- Porcn: (TS24, RNA in situ) PMID:34547456; (TS22, RNA in situ) PMID:34547456; 1 more
- Vangl2 (VANGL planar cell polarity 2): (TS22, RNA in situ) PMID:12724779; (TS24, RNA in situ) PMID:12724779
- Prpf18: (TS23, RNA in situ) PMID:21267068
- Syt1: (TS24, immunohistochemistry) PMID:29536590
- Eya1: (TS22, knock-in reporter) PMID:22513373; (TS22, RNA in situ) PMID:20956555; 2 more
- Map6: (TS23, RNA in situ) PMID:21267068
- Olig3: (TS27, RNA in situ) PMID:25778822
- Plekha5: (TS23, RNA in situ) PMID:21267068
- Grap: (TS27, immunohistochemistry) PMID:30610177
- Myo7a: (TS28, immunohistochemistry) PMID:41026541; (TS20, immunohistochemistry) PMID:11506947
- Mkks: (TS27, knock-in reporter) PMID:16170314
- Prox1: (TS23, immunohistochemistry) PMID:16538679; (TS27, immunohistochemistry) PMID:16538679; 3 more
- Bax: (TS28, RNA in situ) PMID:8836552; (TS27, RNA in situ) PMID:8836552
- Malat1: (TS27, RNA in situ) PMID:28819115
- Sharpin: (TS22, RNA in situ) PMID:20956555
- Btd: (TS28, immunohistochemistry) PMID:16107307; (TS22, immunohistochemistry) PMID:16107307; 2 more
- Pou4f1: (TS27, immunohistochemistry) PMID:24709358; (TS25, immunohistochemistry) PMID:24709358; 3 more
- Kirrel3: (TS27, immunohistochemistry) PMID:18022324
- Lypd1: (TS23, RNA in situ) PMID:21267068
- Neurod1: (TS26, RT-PCR) PMID:32246510; (TS22, RT-PCR) PMID:32246510; 3 more
- Ascl1 (achaete-scute family bHLH transcription factor 1): (TS26, RT-PCR) PMID:32246510; (TS28, RT-PCR) PMID:32246510; 1 more
- Mir140: (TS27, RNA in situ) PMID:28941704; (TS27, RNA in situ) PMID:20467336; 1 more
- Cyp17a1: (TS26, immunohistochemistry) PMID:7588260
- Sstr4: (TS28, immunohistochemistry) PMID:25149275; (TS28, RT-PCR) PMID:25149275
- Trim24: (TS26, RNA in situ) PMID:10525195; (TS27, RNA in situ) PMID:10525195
- Kctd12: (TS28, immunohistochemistry) PMID:15357420
- Mir96: (TS28, RNA in situ) PMID:19602392; (TS27, RNA in situ) PMID:19602392; 4 more
- Cntn2: (TS21, immunohistochemistry) PMID:8089271; (TS22, immunohistochemistry) PMID:8089271
- Hmga2: (TS26, RT-PCR) PMID:32246510; (TS22, RT-PCR) PMID:32246510; 1 more
- Bmp4: (TS20, immunohistochemistry) PMID:12619129; (TS21, immunohistochemistry) PMID:12619129
- Sstr3: (TS28, RT-PCR) PMID:25149275; (TS28, immunohistochemistry) PMID:25149275
- Gata2: (TS22, RNA in situ) PMID:15499560
- Tmprss3: (TS28, RNA in situ) PMID:12393794
- Mir15a: (TS27, RNA in situ) PMID:28941704; (TS27, RT-PCR) PMID:28941704
- Esrra: (TS21, RNA in situ) PMID:9256346; (TS23, RNA in situ) PMID:9256346
- Homer1: (TS27, immunohistochemistry) PMID:32070057
- Meis2: (TS23, immunohistochemistry) PMID:34124068
- Ntf3: (TS27, immunohistochemistry) PMID:18438927; (TS22, immunohistochemistry) PMID:18438927; 1 more
- Dio3: (TS28, RNA in situ) PMID:19095741; (TS24, RNA in situ) PMID:19095741
- Ostf1: (TS22, knock-in reporter) PMID:28936620
- Tmeff1: (TS23, RNA in situ) PMID:11025219
- Thrb: (TS26, RNA in situ) PMID:21878515; (TS28, RNA in situ) PMID:19095741; 3 more
- Rlig1: (TS23, RNA in situ) PMID:21267068
- Prph (peripherin): (TS28, immunohistochemistry) PMID:16342203
- Sptbn2 (spectrin beta, non-erythrocytic 2): (TS28, immunohistochemistry) PMID:18796539
- Shox2: (TS28, knock-in reporter) PMID:35320729; (TS22, knock-in reporter) PMID:35320729
- Aldh1a3 (aldehyde dehydrogenase family 1, subfamily A3): (TS26, immunohistochemistry) PMID:16615129; (TS26, RNA in situ) PMID:16615129; 1 more
- Slc16a2: (TS27, RNA in situ) PMID:21878515; (TS26, RNA in situ) PMID:21878515; 1 more
- Homer3 (homer scaffolding protein 3): (TS27, immunohistochemistry) PMID:32070057
- Mir183: (TS24, RNA in situ) PMID:21360794; (TS27, RT-PCR) PMID:28941704; 6 more
- Ntrk3: (TS21, RNA in situ) PMID:31311957; (TS27, immunohistochemistry) PMID:18438927; 3 more
- Atp6v1e1: (TS23, RNA in situ) PMID:21267068
- Sulf2: (TS22, RNA in situ) PMID:25370455; (TS25, RNA in situ) PMID:25370455
- Slc4a10: (TS26, RNA in situ) PMID:15567717
- Cacna1d: (TS24, RNA in situ) PMID:19959638
- Kcnj10: (TS28, immunohistochemistry) PMID:31695761
- Ednrb (endothelin receptor type B): (TS23, RNA in situ) PMID:21267068
- Gab1: (TS27, knock-in reporter) PMID:29408807; (TS28, immunohistochemistry) PMID:29408807
- Plxna4: (TS24, RNA in situ) PMID:12591607
- Lin28a: (TS26, RT-PCR) PMID:32246510; (TS28, RT-PCR) PMID:32246510; 1 more
- Smarcc2: (TS24, RNA in situ) PMID:22513373
- Mettl13: (TS28, immunohistochemistry) PMID:29408807; (TS24, RNA in situ) PMID:29408807
- Panx2: (TS28, immunohistochemistry) PMID:18695503
- Sstr5: (TS28, immunohistochemistry) PMID:25149275; (TS28, RT-PCR) PMID:25149275
- Ccdc50: (TS22, immunohistochemistry) PMID:17503326
- Bcl2l1: (TS27, RNA in situ) PMID:8836552; (TS28, RNA in situ) PMID:8836552
- Gjb3: (TS20, RNA in situ) PMID:14516671; (TS23, RNA in situ) PMID:14516671; 2 more
- Nefh: (TS28, immunohistochemistry) PMID:29408807; (TS25, immunohistochemistry) PMID:27162350; 5 more
- Dst (dystonin): (TS27, RNA in situ) PMID:9242412
- Zfp2: (TS23, RNA in situ) PMID:21267068
- Dpysl2: (TS24, immunohistochemistry) PMID:9555025
- Myt1: (TS28, immunohistochemistry) PMID:35320729; (TS23, immunohistochemistry) PMID:35320729; 2 more
- Neo1: (TS22, immunohistochemistry) PMID:16552762
- Slitrk6: (TS23, RNA in situ) PMID:14643680
- Homer2: (TS27, immunohistochemistry) PMID:32070057

Structure: cochlear ganglion
Identifier: EMAPA:17572
Parent terms: is a vestibulo-cochlear ganglion
